Compound: S-sulphocysteine
Species: Homo sapiens
Database: Probes & Drugs

Targets (14):
- FBXO3 (F-box protein 3): biochemical pActivity 4.65
- ALDOA (aldolase, fructose-bisphosphate A): biochemical pActivity 4.85
- ALDH1A1 (aldehyde dehydrogenase 1 family member A1): biochemical pActivity 4.45
- ARSD (arylsulfatase D): biochemical pActivity 6.75
- LEF: biochemical pActivity 4.5
- HPGD (15-hydroxyprostaglandin dehydrogenase): biochemical pActivity 4.55
- MAPT (microtubule associated protein tau): biochemical pActivity 5.12
- CYP2C19 (cytochrome P450 family 2 subfamily C member 19): biochemical pActivity 5.1
- CYP2C9 (cytochrome P450 family 2 subfamily C member 9): biochemical pActivity 4.9
- FFP: biochemical pActivity 4.45
- CYP1A2 (cytochrome P450 family 1 subfamily A member 2): biochemical pActivity 4.4
- HSD17B10 (hydroxysteroid 17-beta dehydrogenase 10): biochemical pActivity 5.65
- TDP1 (tyrosyl-DNA phosphodiesterase 1): biochemical pActivity 4.53
- KDM4E (lysine demethylase 4E): biochemical pActivity 4.6
